Organism: Mus musculus
Source: miEAA, GO Annotations indirect mature

microRNAs (32):
- mmu-miR-741-3p
- mmu-miR-129-5p
- mmu-miR-362-5p
- mmu-miR-574-5p
- mmu-miR-335-3p
- mmu-miR-202-3p
- mmu-miR-692
- mmu-miR-34a-5p
- mmu-miR-1927
- mmu-miR-3103-3p
- mmu-miR-3471
- mmu-miR-17-5p
- mmu-miR-139-5p
- mmu-miR-1934-5p
- mmu-miR-3102-3p
- mmu-miR-3110-5p
- mmu-miR-1306-5p
- mmu-miR-425-5p
- mmu-miR-5101
- mmu-miR-181a-5p
- mmu-miR-223-3p
- mmu-miR-1971
- mmu-miR-34b-5p
- mmu-miR-3065-5p
- mmu-miR-128-3p
- mmu-miR-1981-5p
- mmu-miR-1897-5p
- mmu-miR-5125
- mmu-miR-5135
- mmu-miR-5127
- mmu-miR-150-5p
- mmu-miR-1912-3p

microRNA set: regulation of interleukin-1 beta production (GO:0032651)
